Deformity of bone
Homo sapiens, DisGeNET, all sources

UMLS: C0410719
Class: Anatomical Abnormality

Score below 0.1, mostly text-mined (17):
- GH1 (growth hormone 1)
- PHEX (phosphate regulating endopeptidase X-linked)
- ALPL (alkaline phosphatase, biomineralization associated)
- BGLAP (bone gamma-carboxyglutamate protein)
- EXT1 (exostosin glycosyltransferase 1)
- FGFR3 (fibroblast growth factor receptor 3)
- MPL (MPL proto-oncogene, thrombopoietin receptor)
- NT5E (5'-nucleotidase ecto)
- PRDX1 (peroxiredoxin 1)
- PRRX1 (paired related homeobox 1)
- RAF1 (Raf-1 proto-oncogene, serine/threonine kinase)
- RNASE3 (ribonuclease A family member 3)
- SHOX (SHOX homeobox)
- VDR (vitamin D receptor)
- ZHX2 (zinc fingers and homeoboxes 2)
- TRPV4 (transient receptor potential cation channel subfamily V member 4)
- MIR195 (microRNA 195)
